Organism: Homo sapiens
Source: Rat Genome Database disease ontology annotations
Evidence codes: IAGP association of genotype and phenotype; ISS sequence or structural similarity

Genes annotated directly (1):
- DNAAF4 (dynein axonemal assembly factor 4): ISS from MouseDO | susceptibility, IAGP from OMIM

Disease: primary ciliary dyskinesia 25
A primary ciliary dyskinesia that is characterized by autosomal recessive inheritance with inner and outer dynein arm defect, recurrent upper and lower airway disease, bronchiectasis, decreased fertility and variable occurence of laterality defects and has material basis in homozygous or compound heterozygous mutation in the DYX1C1 gene on chromosome 15q21.
Identifier: DOID:0110615
Synonyms: CILD25; primary ciliary dyskinesia 25, with or without situs inversus
Parent terms: is a primary ciliary dyskinesia
